Organism: Homo sapiens
Source: Enrichr library PhenGenI Association 2021
Set type: genes mapped to variants associated with a trait
Resource: https://www.ncbi.nlm.nih.gov/gap/phegeni

Genes (18):
- CNTN6 (contactin 6)
- BMP2 (bone morphogenetic protein 2)
- LINC00290 (long independently transcribed non-coding RNA 290)
- CACNA2D1 (calcium voltage-gated channel auxiliary subunit alpha2delta 1)
- RGS18 (regulator of G protein signaling 18)
- RPS26P30 (ribosomal protein S26 pseudogene 30)
- MIR8062 (microRNA 8062)
- HNRNPA1P46 (heterogeneous nuclear ribonucleoprotein A1 pseudogene 46)
- RSPO3 (R-spondin 3)
- RGS10 (regulator of G protein signaling 10)
- NTM (neurotrimin)
- SEPTIN11 (septin 11)
- RPS4XP9 (ribosomal protein S4X pseudogene 9)
- TIAL1 (TIA1 cytotoxic granule associated RNA binding protein like 1)
- ASS1P11 (argininosuccinate synthetase 1 pseudogene 11)
- PRKCA (protein kinase C alpha)
- RNA5SP173 (RNA, 5S ribosomal pseudogene 173)
- LOC101929232

Gene set: Mental Health
